cdc73
Homo sapiens, Harmonizome dataset GeneRIF Biological Term Annotations

cell division cycle 73. This gene encodes a tumor suppressor that is involved in transcriptional and post-transcriptional control pathways. The protein is a component of the the PAF protein complex, which associates with the RNA polymerase II subunit POLR2A and with a histone methyltransferase complex. This protein appears to facilitate the association of 3' mRNA processing factors with actively-transcribed chromatin. Mutations in this gene have been linked to hyperparathyroidism-jaw tumor syndrome, familial isolated hyperparathyroidism, and parathyroid carcinoma. [provided by RefSeq, Jul 2009] (NCBI Entrez Gene Database, 79577)

Set type: biological term
Association: gene-biological term associations from literature-supported statements describing functions of genes
Measurement: association by literature curation

Genes (5):
- CPSF3 (cleavage and polyadenylation specific factor 3)
- CDC73 (cell division cycle 73)
- BTK (Bruton tyrosine kinase)
- WT1 (WT1 transcription factor)
- MIR155 (microRNA 155)
